Set: rab10
Organism: Homo sapiens
Source: Harmonizome dataset GeneRIF Biological Term Annotations
Set type: biological term
Association: gene-biological term associations from literature-supported statements describing functions of genes
Measurement: association by literature curation
RAB10, member RAS oncogene family. RAB10 belongs to the RAS (see HRAS; MIM 190020) superfamily of small GTPases. RAB proteins localize to exocytic and endocytic compartments and regulate intracellular vesicle trafficking (Bao et al., 1998 [PubMed 9918381]).[supplied by OMIM, Mar 2009] (NCBI Entrez Gene Database, 10890)

Genes (10):
- HAS3 (hyaluronan synthase 3)
- MYO5B (myosin VB)
- FN1 (fibronectin 1)
- DENND4C (DENN domain containing 4C)
- MYO5A (myosin VA)
- RAB10 (RAB10, member RAS oncogene family)
- SLC2A4 (solute carrier family 2 member 4)
- INS (insulin)
- MYO5C (myosin VC)
- GDI1 (GDP dissociation inhibitor 1)
